Organism: Homo sapiens
Source: miEAA, GO Annotations indirect mature

microRNAs (35):
- hsa-miR-1-3p
- hsa-miR-10a-5p
- hsa-miR-10b-5p
- hsa-miR-1301-3p
- hsa-miR-134-5p
- hsa-miR-149-5p
- hsa-miR-155-5p
- hsa-miR-19a-3p
- hsa-miR-19b-3p
- hsa-miR-29b-2-5p
- hsa-miR-335-3p
- hsa-miR-335-5p
- hsa-miR-339-5p
- hsa-miR-3613-3p
- hsa-miR-3620-3p
- hsa-miR-375-3p
- hsa-miR-3912-5p
- hsa-miR-3942-3p
- hsa-miR-3944-5p
- hsa-miR-449b-3p
- hsa-miR-4660
- hsa-miR-4668-5p
- hsa-miR-4704-5p
- hsa-miR-4720-5p
- hsa-miR-487a-3p
- hsa-miR-487b-3p
- hsa-miR-5002-5p
- hsa-miR-5047
- hsa-miR-5690
- hsa-miR-615-3p
- hsa-miR-655-3p
- hsa-miR-659-3p
- hsa-miR-6748-3p
- hsa-miR-7152-3p
- hsa-miR-8066

microRNA set: beta-1 adrenergic receptor binding (GO:0031697)
